CKS1
Saccharomyces cerevisiae, YeastEnrichr library PPI Hubs BioGRID 2018

Set type: interaction partners of the named gene

Genes (55):
AHP1, ARP6, BMH2, BUR2, CCR4, CDC16, CDC23, CDC27, CDC28, CDC6, CDK2, CIP1, CKS1, CLB1, CLB2, CLB3, CLB4, CLB5, CLB6, CLN1, CLN2, COF1, DHH1, DIA2, DUT1,
GLE2, HEK2, HHF1, HHF2, HYP2, MPT5, PCA1, PRE10, PRE4, RPN3, RPS8B, RPT1, RPT3, RTF1, SGF73, SIC1, SKP2, SRL3, SSB2, SUS1, SWC3, SWE1, SWR1, TIF2, UBI4,
ULP1, ULP2, YAF9, YDR170W-A, YER138C
